GO term: neural plate development
Species: Xenopus laevis
Database: Gene Ontology annotations
Description: The process whose specific outcome is the progression of the neural plate over time, from its formation to the mature structure. The neural plate is a flat, thickened layer of ectodermal cells. The underlying dorsal mesoderm signals the ectodermal cells above it to elongate into columnar neural plate cells. The neural plate subsequently develops into the neural tube, which gives rise to the central nervous system.
Identifier: GO:0001840
Parent terms: is a epithelium development; part of chordate embryonic development
Child terms with annotated genes: neural plate morphogenesis (2)
Aspect: biological process
Evidence codes: IMP mutant phenotype

Genes annotated directly (7):
- ctdspl.S (CTD small phosphatase like S homeolog): acts upstream of or within, IMP PMID:26013826
- foxd4l1.S (forkhead box D4 like 1, gene 1 S homeolog): acts upstream of or within, IMP PMID:11401404
- irx2.L (iroquois homeobox 2 L homeolog): acts upstream of or within, IMP PMID:9427752
- irx3.L (iroquois homeobox 3 L homeolog): acts upstream of or within, IMP PMID:9427752; IMP PMID:9427753
- pqbp1.L (polyglutamine binding protein 1 L homeolog): acts upstream of or within positive effect, IMP PMID:25209246
- foxa4.L (forkhead box A4 L homeolog): acts upstream of or within, IMP PMID:1483397; IMP PMID:8367492
- zic1.S (Zic family zinc finger 1 S homeolog): acts upstream of or within, IMP PMID:16871635

Further genes annotated to more specific terms (2):
- mturn.S (maturin, neural progenitor differentiation regulator homolog (Xenopus) S homeolog)
- pak3.L (p21 protein (Cdc42/Rac)-activated kinase 3 L homeolog)
